ABplapapp
Caenorhabditis elegans, WormBase anatomy annotations

embryonic cell

Identifier: WBbt:0006413
Parent terms: is a embryonic cell

Genes expressed here (5):
- hlh-2 (Helix-loop-helix protein hlh-2): WBPaper00002826
- egl-18 (Putative transcription factor egl-18): WBPaper00004833
- hcp-3 (Histone H3-like centromeric protein hcp-3): uncertain, WBPaper00005281
- ten-1 (EGF-like domain-containing protein;Teneurin-1;Tox-GHH domain-containing protein): WBPaper00025239
- elt-6 (Transcription factor elt-6): WBPaper00004833

Genes expressed here: WBPaper00040986 (31):
mir-57 nhr-25 attf-2 eor-1 R144.3 T22C8.3 tlp-1 rbm-26 cnd-1 saeg-2 C25D7.10 pbrm-1 fkh-4 sup-37 nob-1 lin-26 egl-27 nfyb-1 hmg-1.2 sma-9 eef-1A.1 dsl-1 dhhc-10 F16B12.6 ceh-21
swsn-7 nhr-23 aptf-4 ceh-41 dpl-1 mml-1
